Gene set: SNU-387
Species: Homo sapiens
Database: Enrichr library DepMap CRISPR GeneDependency CellLines 2023
Set type: genes whose CRISPR knockout reduces the fitness of a cancer cell line
Resource: https://depmap.org/

Genes (362):
NACA2, POLR1G, YPEL1, NPB, ZC3H13, KAT2A, DERL2, ZBTB7A, TCF25, THOC6, PRRC2A, PDCD5, C19orf25, DNAJA1, SEPSECS, MRE11, KRTAP5-1, PAQR6, CAND1, GOLGA6D, UBE2V1, TMEM41B, CNOT7, KRTAP4-3, NKAPD1,
FERMT2, HOXC13, RHPN1, ANKRD49, IGF1R, CCDC144A, INTS13, MED7, PRKAR1A, MIOS, HEATR6, UBA6, NASP, ADAT2, UBA5, TIPRL, DDX19A, H4C1, KLF16, SPAG5, UFL1, HSF1, MT1A, LARP4, STUB1,
ZFP36L1, SLMAP, NUTM2A, LRRC37B, CRK, MANF, RPL41, ARHGEF7, ZNHIT1, GCN1, PRAMEF18, UBE2H, DOLPP1, KIF14, CNIH4, SLC25A41, HAPSTR1, FSCN2, SEC62, UFC1, PRCC, SHOC2, MAST2, ATXN10, PABIR1,
KRTAP10-9, PSMF1, ARID2, TSLIG3B, MARCHF5, STT3A, PKN2, PNISR, MT1G, EXTL3, BRAT1, TMEM230, TSC22D2, LRRC37A2, TIPARP, SLC4A5, BIRC6, SOX9, FBXO7, RRAGA, DPM2, CWC25, DEPDC1, SOCS3, NFKBIE,
KIAA1143, MNT, ATG3, PNKP, CXXC1, CHTF8, PIGC, OR2T2, PDCL3, CCDC6, SLC25A5, MED10, FAF2, FBLIM1, NSMCE1, FBXO42, AKR7A3, THRAP3, RBM10, BRD7, FGFR1, MAPKAP1, SMIM3, IRS1, TNNT2,
SAMD4B, PSTK, VPS16, CIRSR, RPRD2, SSBP3, GOLGA8R, UBE2S, DDA1, BLTP2, TAF1D, RIN1, SNRPA, LARP4B, EIF5AL1, CD2BP2, RAB7A, SSR2, WAC, SHLD2, HNRNPA1, HAPLN2, ALX3, DET1, HEMK2,
ARHGAP11A, EEFSEC, RBM15, EHMT2, AKR1B15, PSME3, RUNX2, SLC33A1, ITGB5, MT1F, POLE3, TEAD1, LDB1, RSRC2, PITPNM1, POTEH, PFDN4, CCDC43, WDR4, MARCHF6, DNAJB11, OR1D5, CIAO2A, CUL2, OR2L5,
CHTF18, LENG1, MT2A, H3-3B, EFR3A, TIAL1, MATN1, CD276, GPATCH1, PIGO, RPRD1B, PRPF39, CTAGE9, MAEA, KDELR2, H3C11, BRMS1, MBTD1, H2BC18, GOLGA6L6, CHAMP1, CTDSPL2, MIX23, RSPH9, CSNK2A1,
LENG8, TNFSF10, UFM1, AMY2A, GMNN, CBLL1, PDCD6, ASS1, WDR26, ZNF468, DICER1, MIB1, ANKRD11, DSCC1, STK40, YIPF2, UTP14A, PTP4A2, TBC1D10C, FGFR1OP2, PBRM1, CCNC, UBE2G2, SYT12, CEP131,
STRIP1, PTTG1, RALGAPA1, RICTOR, ARMC5, EXT1, RPP25L, CENPP, ICE2, FAAP24, CBFB, PUM1, ALG5, COP1, SLC3A2, CHIC2, CNN2, MZT2A, PLEKHM1, TRIM28, ATP13A1, UBE2Z, NFKB2, C1orf122, PITX2,
METTL1, TXNRD1, BRD2, RSAD1, TRNAU1AP, CNOT9, INHBE, NCOA4, KAT7, MEMO1, C18ORF21, MCMBP, MAFG, PC, RHBDF1, TPRKB, SFTA2, FAM168A, RANBP1, IDH3A, LRRC45, STIP1, USP17L13, DOCK5, ARF1,
SGO2, LMNA, ALDH3B2, JMJD6, PPP6R3, MAP1LC3B, LLPH, INTS15, LSM14A, KIF2C, SLC39A10, TSEN34, SEC23A, PSMG1, CENPX, ALG12, ADAT3, CARM1, ZNF322, CCDC137, CDC25B, SCRN2, ARHGEF5, OR6C6, KDM8,
ODR4, UGP2, MEAF6, OR4C46, C9orf78, FKBP1A, RAB5C, FURIN, OR1E2, ITGAV, GOLGA8N, NRAS, FUBP1, POM121, KPNA4, PPP4R3A, PIK3CA, DPM3, XYLT2, TOX4, AK2, PTK2, OLA1, TEAD3, RB1CC1,
VPS4B, TBL1XR1, RMND5A, RNF123, INTS14, ATG9A, NSMCE2, SLC7A5, CHKA, BAP1, MTF1, SVBP, TACC3, NCOA5, CCDC12, NME2, MPRIP, ADRM1, CNPY2, HSP90AB1, MT1X, YEATS2, KRTAP5-3, VPS4A, CHCHD3,
IRS2, CMIP, RAD23B, ENO1, IGF2BP2, WDR73, MTA2, YAP1, GPI, OST4, BBLN, PIGU
